Drug targets in DrugBank (Homo sapiens), drug, status and target genes

Lonoctocog alfa (approved): PHYH, HSPA5, CANX, F9, CALR, VWF, ASGR2, LRP1, LMAN1, MCFD2, F10
Moroctocog alfa (approved): PHYH, HSPA5, CANX, F9, CALR, VWF, ASGR2, LRP1, LMAN1, MCFD2, F10
N-(5-{4-Chloro-3-[(2-hydroxyethyl)sulfamoyl]phenyl}-4-methyl-1,3-thiazol-2-yl)acetamide (experimental): PI4KB, PIK3CG, PIK3C3
Alpelisib (approved): PIK3CA
Buparlisib (status not stated): PIK3CA, PIK3CB, PIK3CG, PIK3CD
CH-5132799 (status not stated): PIK3CA, PIK3CB, PIK3CG, PIK3CD
Copanlisib (approved): PIK3CA, PIK3CB, PIK3CG, PIK3CD
Inavolisib (approved): PIK3CA, PIK3CG
LY-3023414 (status not stated): PIK3CA, MTOR
Pilaralisib (status not stated): PIK3CA
Serabelisib (status not stated): PIK3CA
Taselisib (status not stated): PIK3CA, PIK3CG
XL765 (status not stated): PIK3CA, PIK3CB, PIK3CG, PIK3CD, MTOR
AZD-6482 (status not stated): PIK3CB
AZD-8186 (status not stated): PIK3CB, PIK3CG
Bimiralisib (status not stated): PIK3CB, PIK3CG, MTOR
GSK-2636771 (status not stated): PIK3CB
AMG-319 (status not stated): PIK3CD
Acalisib (status not stated): PIK3CD
Dezapelisib (status not stated): PIK3CD
Idelalisib (approved): PIK3CD
Leniolisib (approved): PIK3CD
Parsaclisib (status not stated): PIK3CD
Tenalisib (status not stated): PIK3CD
Umbralisib (approved, withdrawn): PIK3CD, CSNK1E, ABL1
(5E)-5-[(2,2-DIFLUORO-1,3-BENZODIOXOL-5-YL)METHYLENE]-1,3-THIAZOLIDINE-2,4-DIONE (experimental): PIK3CG
1-methyl-3-naphthalen-2-yl-1H-pyrazolo[3,4-d]pyrimidin-4-amine (experimental): PIK3CG
2-((9H-PURIN-6-YLTHIO)METHYL)-5-CHLORO-3-(2-METHOXYPHENYL)QUINAZOLIN-4(3H)-ONE (experimental): PIK3CG, PIK3CD
3-[4-AMINO-1-(1-METHYLETHYL)-1H-PYRAZOLO[3,4-D]PYRIMIDIN-3-YL]PHENOL (experimental): PIK3CG, SRC
5,5-dimethyl-2-morpholin-4-yl-5,6-dihydro-1,3-benzothiazol-7(4H)-one (experimental): PIK3CG
5-QUINOXALIN-6-YLMETHYLENE-THIAZOLIDINE-2,4-DIONE (experimental): PIK3CG, MAOB
Apitolisib (status not stated): PIK3CG, MTOR
Dactolisib (status not stated): PIK3CG, MTOR
Duvelisib (approved): PIK3CG, PIK3CD
Fimepinostat (status not stated): PIK3CG
GSK-1059615 (status not stated): PIK3CG, PIK3C3, MTOR
Gedatolisib (status not stated): PIK3CG, MTOR
IPI-549 (status not stated): PIK3CG
LY-294002 (experimental): PIK3CG, PIM1
Myricetin (experimental): PIK3CG, JAK1
